Organism: Gallus gallus
Source: Gene Ontology annotations
Aspect: biological process
Evidence codes: IEA electronic annotation

Genes annotated directly: involved in, IEA (12):
- ADAMTS19 (ADAM metallopeptidase with thrombospondin type 1 motif, 19)
- ADAMTS5 (ADAM metallopeptidase with thrombospondin type 1 motif 5)
- BMP4 (bone morphogenetic protein 4)
- HEYL (hes related family bHLH transcription factor with YRPW motif like)
- JAG1 (jagged canonical Notch ligand 1)
- NOS3 (nitric oxide synthase 3)
- NOTCH1 (notch 1)
- NOTCH2 (notch 2)
- SLIT2 (slit guidance ligand 2)
- SMAD6 (SMAD family member 6)
- STRA6 (stimulated by retinoic acid 6)
- TGFB2 (transforming growth factor beta 2)

Further genes annotated to more specific terms (2):
GJA5 TBX20

GO term: pulmonary valve morphogenesis
The process in which the structure of the pulmonary valve is generated and organized.
Identifier: GO:0003184
Parent terms: is a heart valve morphogenesis; part of pulmonary valve development
Child terms with annotated genes: pulmonary valve formation (2)
